Organism: Homo sapiens
Source: miEAA, KEGG mature

microRNAs (87):
- hsa-miR-122-5p
- hsa-miR-122b-3p
- hsa-miR-1275
- hsa-miR-1277-5p
- hsa-miR-1321
- hsa-miR-133a-3p
- hsa-miR-149-3p
- hsa-miR-1909-3p
- hsa-miR-190a-3p
- hsa-miR-1972
- hsa-miR-200c-3p
- hsa-miR-21-3p
- hsa-miR-210-3p
- hsa-miR-2116-5p
- hsa-miR-22-5p
- hsa-miR-223-5p
- hsa-miR-2392
- hsa-miR-26b-3p
- hsa-miR-26b-5p
- hsa-miR-296-5p
- hsa-miR-3065-5p
- hsa-miR-30a-5p
- hsa-miR-3148
- hsa-miR-3179
- hsa-miR-3202
- hsa-miR-335-5p
- hsa-miR-3529-3p
- hsa-miR-3605-5p
- hsa-miR-3622a-5p
- hsa-miR-363-5p
- hsa-miR-3658
- hsa-miR-375-3p
- hsa-miR-3924
- hsa-miR-3978
- hsa-miR-4270
- hsa-miR-4423-3p
- hsa-miR-4441
- hsa-miR-4525
- hsa-miR-4651
- hsa-miR-4652-3p
- hsa-miR-4665-5p
- hsa-miR-4677-5p
- hsa-miR-4723-5p
- hsa-miR-4728-5p
- hsa-miR-4739
- hsa-miR-4747-5p
- hsa-miR-4756-5p
- hsa-miR-4778-5p
- hsa-miR-4790-3p
- hsa-miR-495-3p
- hsa-miR-5010-5p
- hsa-miR-5011-5p
- hsa-miR-511-3p
- hsa-miR-5196-5p
- hsa-miR-5582-5p
- hsa-miR-5688
- hsa-miR-5698
- hsa-miR-608
- hsa-miR-6132
- hsa-miR-625-5p
- hsa-miR-627-3p
- hsa-miR-6505-5p
- hsa-miR-6507-3p
- hsa-miR-6507-5p
- hsa-miR-651-3p
- hsa-miR-6511b-5p
- hsa-miR-6516-5p
- hsa-miR-6722-3p
- hsa-miR-6732-5p
- hsa-miR-6745
- hsa-miR-6752-5p
- hsa-miR-6754-5p
- hsa-miR-6785-5p
- hsa-miR-6806-5p
- hsa-miR-6811-5p
- hsa-miR-6825-5p
- hsa-miR-6836-5p
- hsa-miR-6842-5p
- hsa-miR-6870-5p
- hsa-miR-6883-5p
- hsa-miR-6885-3p
- hsa-miR-6894-5p
- hsa-miR-7106-5p
- hsa-miR-7110-5p
- hsa-miR-7111-5p
- hsa-miR-7113-5p
- hsa-miR-9500

microRNA set: Virion - Lyssavirus
